nuclear glucocorticoid receptor binding
Homo sapiens, Harmonizome dataset GO Molecular Function Annotations 2023

Interacting selectively and non-covalently with a glucocorticoid receptor. (Gene Ontology, GO_0035259)

Link: http://amigo.geneontology.org/amigo/term/GO:0035259
Set type: molecular function
Association: gene-molecular function associations from curated gene annotations
Measurement: association by literature curation

Genes (9):
- NRIP1 (nuclear receptor interacting protein 1)
- NR4A1 (nuclear receptor subfamily 4 group A member 1)
- STAT5B (signal transducer and activator of transcription 5B)
- NCOA2 (nuclear receptor coactivator 2)
- NR4A3 (nuclear receptor subfamily 4 group A member 3)
- YWHAH (tyrosine 3-monooxygenase/tryptophan 5-monooxygenase activation protein eta)
- SMAD3 (SMAD family member 3)
- TACC1 (transforming acidic coiled-coil containing protein 1)
- NR4A2 (nuclear receptor subfamily 4 group A member 2)
